# Myelodysplastic Syndrome

Organism: Homo sapiens
Source: Enrichr library GeDiPNet 2023
Set type: genes associated with a disease
Resource: http://gedipnet.bicnirrh.res.in/

Genes (107):
- KIT (KIT proto-oncogene, receptor tyrosine kinase)
- UBE2T (ubiquitin conjugating enzyme E2 T)
- FANCA (FA complementation group A)
- MAD2L2 (mitotic arrest deficient 2 like 2)
- GINS1 (GINS complex subunit 1)
- SMPD3 (sphingomyelin phosphodiesterase 3)
- MYC (MYC proto-oncogene, bHLH transcription factor)
- NRAS (NRAS proto-oncogene, GTPase)
- SBDS (SBDS ribosome maturation factor)
- CDKN2B (cyclin dependent kinase inhibitor 2B)
- RFWD3 (ring finger and WD repeat domain 3)
- DNAJC21 (DnaJ heat shock protein family (Hsp40) member C21)
- GATA2 (GATA binding protein 2)
- MT-TL1 (mitochondrially encoded tRNA leucine 1 (UUA/G))
- SPHK1 (sphingosine kinase 1)
- BUB3 (BUB3 mitotic checkpoint protein)
- FANCE (FA complementation group E)
- SRSF2 (serine and arginine rich splicing factor 2)
- ASXL1 (ASXL transcriptional regulator 1)
- HDAC1 (histone deacetylase 1)
- FANCF (FA complementation group F)
- DKC1 (dyskerin pseudouridine synthase 1)
- DNMT3A (DNA methyltransferase 3 alpha)
- TP53 (tumor protein p53)
- ZRSR2 (zinc finger CCCH-type, RNA binding motif and serine/arginine rich 2)
- STAG2 (STAG2 cohesin complex component)
- EPO (erythropoietin)
- PLCB1 (phospholipase C beta 1)
- SRP54 (signal recognition particle 54)
- CUX1 (cut like homeobox 1)
- GNB1 (G protein subunit beta 1)
- ELANE (elastase, neutrophil expressed)
- ATRX (ATRX chromatin remodeler)
- BUB1B (BUB1 mitotic checkpoint serine/threonine kinase B)
- BLM (BLM RecQ like helicase)
- HFE (homeostatic iron regulator)
- BRCA1 (BRCA1 DNA repair associated)
- MPL (MPL proto-oncogene, thrombopoietin receptor)
- IDH2 (isocitrate dehydrogenase (NADP(+)) 2)
- SF3B1 (splicing factor 3b subunit 1)
- DDX41 (DEAD-box helicase 41)
- FANCD2 (FA complementation group D2)
- CALR (calreticulin)
- PTPN11 (protein tyrosine phosphatase non-receptor type 11)
- CSF3R (colony stimulating factor 3 receptor)
- BRIP1 (BRCA1 interacting DNA helicase 1)
- HRAS (HRas proto-oncogene, GTPase)
- XRCC2 (X-ray repair cross complementing 2)
- CTNNA1 (catenin alpha 1)
- THPO (thrombopoietin)
- FANCC (FA complementation group C)
- TLR2 (toll like receptor 2)
- DAPK1 (death associated protein kinase 1)
- FANCG (FA complementation group G)
- IDH1 (isocitrate dehydrogenase (NADP(+)) 1)
- CBL (Cbl proto-oncogene)
- U2AF1 (U2 small nuclear RNA auxiliary factor 1)
- SETBP1 (SET binding protein 1)
- FANCL (FA complementation group L)
- RAF1 (Raf-1 proto-oncogene, serine/threonine kinase)
- BRCA2 (BRCA2 DNA repair associated)
- GFI1B (growth factor independent 1B transcriptional repressor)
- BUB1 (BUB1 mitotic checkpoint serine/threonine kinase)
- RECQL4 (RecQ like helicase 4)
- SRP72 (signal recognition particle 72)
- RAD51 (RAD51 recombinase)
- CEP57 (centrosomal protein 57)
- BRAF (B-Raf proto-oncogene, serine/threonine kinase)
- FANCM (FA complementation group M)
- PIGA (phosphatidylinositol glycan anchor biosynthesis class A)
- SLX4 (SLX4 structure-specific endonuclease subunit)
- LYL1 (LYL1 basic helix-loop-helix family member)
- CTC1 (CST telomere replication complex component 1)
- CFLAR (CASP8 and FADD like apoptosis regulator)
- FANCB (FA complementation group B)
- SAMD9 (sterile alpha motif domain containing 9)
- TINF2 (TERF1 interacting nuclear factor 2)
- CSF1R (colony stimulating factor 1 receptor)
- JAK2 (Janus kinase 2)
- EFL1 (elongation factor like GTPase 1)
- SMARCD2 (SWI/SNF related BAF chromatin remodeling complex subunit D2)
- RPS19 (ribosomal protein S19)
- KRAS (KRas proto-oncogene, GTPase)
- ACSL6 (acyl-CoA synthetase long chain family member 6)
- DLK1 (delta like non-canonical Notch ligand 1)
- RAD51C (RAD51 paralog C)
- RUNX1 (RUNX family transcription factor 1)
- SH2B3 (SH2B adaptor protein 3)
- TERC (telomerase RNA component)
- LIG4 (DNA ligase 4)
- TERT (telomerase reverse transcriptase)
- CEBPA (CCAAT enhancer binding protein alpha)
- GFI1 (growth factor independent 1 transcriptional repressor)
- NAGS (N-acetylglutamate synthase)
- FANCI (FA complementation group I)
- EZH2 (enhancer of zeste 2 polycomb repressive complex 2 subunit)
- TRIP13 (thyroid hormone receptor interactor 13)
- SF3B2 (splicing factor 3b subunit 2)
- NBEAL2 (neurobeachin like 2)
- BMI1 (BMI1 proto-oncogene, polycomb ring finger)
- HAX1 (HCLS1 associated protein X-1)
- ERCC4 (ERCC excision repair 4, endonuclease catalytic subunit)
- PALB2 (partner and localizer of BRCA2)
- ARHGAP26 (Rho GTPase activating protein 26)
- TCIRG1 (T cell immune regulator 1, ATPase H+ transporting V0 subunit a3)
- GATA1 (GATA binding protein 1)
- MECOM (MDS1 and EVI1 complex locus)
